Organism: Homo sapiens
Source: Harmonizome dataset Reactome Pathways 2024
Set type: pathway
Association: protein-pathway associations from curated pathways
Measurement: association by literature curation

Genes (70):
ADAMTS1, ADAMTS10, ADAMTS12, ADAMTS13, ADAMTS14, ADAMTS15, ADAMTS16, ADAMTS17, ADAMTS18, ADAMTS19, ADAMTS2, ADAMTS20, ADAMTS3, ADAMTS4, ADAMTS5, ADAMTS6, ADAMTS7, ADAMTS8, ADAMTS9, ADAMTSL1, ADAMTSL2, ADAMTSL3, ADAMTSL4, ADAMTSL5, B3GLCT,
B4GAT1, C1GALT1, C1GALT1C1, CFP, DAG1, GALNT12, GALNT3, LARGE1, LFNG, MUC1, MUC12, MUC13, MUC15, MUC16, MUC17, MUC19, MUC2, MUC20, MUC21, MUC3A, MUC3B, MUC4, MUC5AC, MUC5B, MUC6,
MUC7, MUCL1, NOTCH1, NOTCH2, NOTCH3, NOTCH4, POMGNT1, POMT1, POMT2, SBSPON, SEMA5A, SEMA5B, SPON1, SPON2, THBS1, THBS2, THSD1, THSD4, THSD7A, THSD7B

Set: Diseases associated with O-glycosylation of proteins
Link: https://reactome.org/PathwayBrowser/#/R-HSA-3906995
